Gene set: SUM 149PT
Species: Homo sapiens
Database: Harmonizome dataset Klijn et al., Nat. Biotechnol., 2015 Cell Line Gene Expression Profiles
Set type: cell line
Association: gene-cell line associations by differential expression of gene across cell lines
Measurement: gene expression by RNA-seq

High expression (761):
TASP1, SLC10A3, DCTD, KNSTRN, PER1, RRAGA, CDKN3, C20orf144, EMD, ELMO3, EXT2, ABHD16B, EFHD2, CEBPB, NDUFA7, IDH3G, FRG1, CCNQ, H2AX, MTMR6, TMEM39B, GPR3, HR, CDC20, AQR,
IRAK1, JMJD4, HSD11B1L, RAB42, TCP11L1, ALKBH3, TAF5L, AURKB, FAM3A, LOC100130093, DNASE1L1, PPP1R14B, SNAP47, E2F4, MYH15, APEX2, ARHGDIA, RNASEH1-DT, B3GALT4, ACTRT3, LAMA3, TMEM63A, LOC100132240, IBA57, UGP2,
CDCA3, FTO-IT1, URB2, SAMD10, SECTM1, RTL8A, TEX261, DDIT4, ATL3, DISP2, FOXM1, SLC43A3, ARF1, CFAP97, TUBGCP5, FAAP100, UFSP2, INTS5, PFN1, DERA, C1orf35, ACD, SLC35C1, ILF3-DT, FKBP5,
SNAI1, CMAS, IAH1, TMEM256-PLSCR3, PRIMPOL, RRM2, PLSCR3, UBL4A, PIGV, UNC45A, HYI, TK2, WDR45B, SAC3D1, ZFP64, SPEN-AS1, PWP2, TTLL11, TFCP2L1, UFSP1, NUSAP1, MKKS, SNORA61, CHN1, EOLA2,
TRIM11, MAP3K6, KIF20A, CCDC9B, HSF2BP, RNF167, SLC75A1, TMEM109, DLGAP5, SKA3, SLC16A3, TPI1, LIN9, NAA10, SSRP1, CYP27B1, GOT2, ANPEP, NUDT22, NCAPD2, TFDP1, MTCH2, DUS1L, INCA1, TMEM223,
TMEM14A, PLCB3, TAF1A, BCAP31, LOC100506634, SPRTN, TMLHE, MMP25, MTCP1, CARS2, CSTF3, CYFIP1, FN3KRP, EIF3M, STAG1, BROX, ALOXE3, TAF6L, TMEM107, NUTF2, LAMB3, ZDHHC16, TOMM34, PRKRA, DONSON,
PROB1, GPN2, BORCS5, OTUB1, NDUFAF5, TMEM18, TAFAZZIN, CPSF3, DNAH2, CTSC, SERPINB8, POLE2, HYAL3, API5, BCL7B, TTC13, MUL1, L1CAM, NOL3, QSER1, PTPRU, PRC1, SUCLG2, TMEM102, GNB2,
RNF26, ZDHHC5, MICU2, MRPL12, ARL6IP6, GEMIN4, THAP11, LPCAT4, NEIL3, AVEN, PEX39, CSE1L, MRPL55, LOC100507424, MRPL57, FSCN2, MIR23AHG, AURKA, KLC2, AGTRAP, UBE2C, ZNF414, BRCC3, FCRLB, TRIP10,
CAPRIN1, HGS, LPAR2, OSBP2, RIPK4, TLCD3A, EXOC3L1, STRAP, MYH16, PPP1CA, NUP58, AP5M1, SNHG12, NPLOC4, RAB8A, LRRC45, HAUS7, GUK1, LRFN4, C3, TPBG, COPS8, MUTYH, LOC100506499, IARS2,
NIPA2, MRGBP, MOCOS, CNIH4, PDHX, GAS2L1, TMEM185A, CFAP20, UBE3A, METTL5, LOC389247, HPF1, MFN2, LINC00294, TOP6BL, PRC1-AS1, LOC100287896, ACOX2, MTR, BMAL1, PSMA7, RELL2, TUBGCP4, SLC16A13, MIR3620,
CAMTA2, EXOC8, BUB1B, TNK1, F3, PARD6A, PLEKHN1, MEPCE, SNX12, LTBR, ESF1, OIP5, HMBS, LOC100505771, FHOD3, VBP1, IL27RA, GPS1, MYO1C, PPARD, ACOT11, NAT10, ABCD1, PIP5KL1, NVL,
MIS18BP1, ANKRD19P, EMC4, SNAPC2, NRM, FUNDC2, ARHGAP11A, MT1X, MCTS2, SLC2A4RG, DHX38, DUSP10, LBX2, FHIP1A, TAF1B, CAGE1, MPL, FOXK2, GGPS1, SPSB2, HIPK3, OXLD1, DDB1, PARP4, DPAGT1,
RPS6KA1, RGS19, LCOR, YWHAQ, VPS4A, ALYREF, MGST1, RRP15, TUBGCP2, C6orf47, PSMC3, SPATC1L, PTPRN, ANKRD37, ATG13, DHRS1, PSMC6, PCNX2, CDH3, GNPAT, PTGES, LRR1, KIF18B, CLPP, LDLRAP1,
SRSF4, MARVELD1, REEP4, MAFG-AS1, USB1, FBXO2, DRC9, ID3, WBP11, MT2A, PROSER2, MAP3K20-AS1, SPIN2B, HMMR, ACTL10, RTKN, TRADD, LOC100288778, RNR2, GPS2, TYMP, RCE1, EML3, LRRC42, XPO4,
H2AJ, EIPR1, SNRNP27, ALG3, FMR1-AS1, PPDPF, PTPMT1, SACK1D, RAB1B, P2RX5-TAX1BP3, F8, LIPT2, NSDHL, ZDHHC12, HPCAL1, SLC6A9, KATNBL1, CCDC137, FBXO28, SSH3, CCNP, SDHB, TUBB1, GNG3, AUP1,
MAP3K20, CNOT12, GMPS, TNFSF13, GSAP, CHST14, B3GNT5, TEAD4, FHOD1, CYREN, EIF5A, MNAT1, RPS6KA4, HERC2P10, SLIT2, ARHGAP32, DEMA1, RPP25, TBCD, ING2, KCTD3, NOP10, HERC3, TMEM222, CTDNEP1,
RANBP3, TUBGCP3, NDUFAF3, THAP4, PFKP, RAD23A, FBXL8, PACSIN3, RNF4, TMSB10, PMEPA1, PLK1, DPH6, CDK2AP2, FBXO8, PSME4, HAUS6, PROM2, LOC100630918, NAA80, STMP1, AGAP2-AS1, PSPC1, VANGL1, CKAP5,
ST6GALNAC4, POLG, MOGS, TIMP1, EFNB2, ORMDL1, FBXO44, TMCO4, LRRIQ3, UTP4, TRIM17, PSMA3, PSIP1, SFN, HNRNPUL2-BSCL2, IMPDH1, PPP1R35, NUP54, MRPL19, LOC100129046, POLE4, CENPS, C6orf136, PFKFB1, BICD2,
GPX1, GAS6, LOC143666, HYLS1, ROM1, STIL, CLK3, APRT, POP7, TTPAL, KLHL35, BCAR3, SMPD4, CENPN, AFG2B, PITPNA-AS1, SCO2, DTYMK, CA9, CMC4, ENO1-AS1, MSLN, SLC7A6, CCNF, ARPC1B,
EDC4, GPR19, WDR74, SLC25A11, NFIL3, PHKA1, AGA, LOC441124, ZC3H18, DNAJC30, SIRT5, MED21, PERM1, COL16A1, TBL2, TMCO6, SERINC2, CAMK2N1, FSAF1, AP5S1, LY6K, ABCB10, CIP2A, LOC100507419, TUBG2,
SAV1, SPCS3, SPC24, PRRG4, DZIP1L, FRMD6-AS1, C12orf57, RRP7BP, TWF2, PITPNM3, STAMBP, LOC100288637, NOL10, ESRP2, ELF4, ASPSCR1, FOXO1, C9orf40, WRNIP1, C1QBP, CDCA5, SMG7-AS1, C11orf71, AUNIP, NCKIPSD,
SZT2, FAM151A, SLC25A10, DPP3, POLM, PEF1, UBIAD1, TGFBR3L, TICRR, MAP3K21, MAN1B1-DT, TCF19, VRK2, RABGGTA, ADPRHL1, SSPN, QTGAL, GFOD1, PAK6, ZNF358, FKBP2, CENPS-CORT, MRPS18B, KDSR, LDLRAD3,
ITPR3, ITGB1BP1, SLC25A4, SH2D3A, HOOK2, KIF18A, NUP205, USP43, FBXW4P1, KCMF1, RNY5, KIF2C, SLC25A37, RAB11B, AVPI1, PTGR3, RARRES1, PROSER2-AS1, DCAF4, TTC9C, MIR4653, RBM34, SAP30, TNFSF12-TNFSF13, ZDHHC21,
TRIM47, VWA7, PRELID3B, MDH2, SPTLC1, ARFRP1, TRAPPC5, GREP1, KIFC2, RNASEH1, DCBLD1, ARRB2, PHF19, C1RL-AS1, LOH12CR2, CCNA2, TMA16, LINC00910, CENPA, ASPM, GOLGA7B, ATL1, SLC46A3, GPR108, SCYL1,
CLP1, RWDD4, TANK, ACCS, DSE, MATK, NAE1, FIBP, CST3, ACTN1, CBFB, SS18, MMADHC, GPANK1, FANCC, TMEM35B, SIRT7, FHL3, CARD19, MADD, LOC100288181, CD276, CDKN2D, MT1F, ABTB2,
LOC100131262, TTN-AS1, FAN1, TPD52L2, REP15, IDH3B, PRPF40A, CFL1, RWDD2B, LOC100049716, GPD2, PDF, B4GALT2, NACC1, VDAC3, SNORD99, LINC00339, SNUPN, HDDC3, KCTD11, CLCF1, RPL10, FJX1, AIDA, TGFB2,
TMX2, C17orf100, COASY, PIEZO1, ERO1A, DMAC1, FMR1, DEGS1, INTS13, LYPD3, CCT7, RBM25, FLNA, S100A2, ELOVL1, EFTUD2, ITFG2, NOP14-AS1, FURIN, CENPU, ZC3H12A, HSPA14, KIAA2013, LOC100289361, EMC6,
AMZ1, LAMC2, NARF, TSPAN10, BEGAIN, PAPLN, MTG2, TMEM134, UTP11, TIMM29, LOC284023, UPF3A, STK3, ADAM8, SYN1, TAX1BP3, PBDC1, COX8A, CLDN7, TSNAX, TSEN34, PPP1R21, SIK1, FAM120A, KREMEN2,
NDUFS8, OGFRP1, HCFC1R1, BSCL2, DGUOK, AMIGO2, VARS2, NOP2, ETAA1, NID2, ZFP36L2, PRH1-PRR4, LITATS1, RTN4RL2, TAP2, RCCD1, EIF4A1, HMGB3, GPSM2, ZNF664-FAM101A, MOB1A, THOC6, VARS1, MRPL51, NLRX1,
FANCL, FLJ42351, PDE4B, TJP1, GLS, NIP7, EIF2AK4, PCAT6, PYGL, CLCN2, MLF2, BOLA3, GATAD2A, RUSC1, TMEM185B, CIMAP1B, AKR7A2, RNF6, AP3M2, LMF2, SORBS3, BHLHE41, TMEM201, RHNO1, CIZ1,
SLC19A1, GANAB, PPIP5K1, IL20RB, RAP1GAP2, CAPN2, ELP1, COL5A3, IPPK, CIAO2B, EMG1

Low expression (812):
DCAF10, RIMOC1, USP30, DNAJC21, HERC1, ZBTB35, C5orf22, LNPEP, SNX11, ZNF622, RNF141, MARCHF6, ZNF174, TTC33, MTNAP1, ZSCAN32, XIAP, VPS41, WDR70, CLPTM1L, CCDC146, PTENP1, ZNF263, SPATA7, ZFR,
CASTOR3P, IQCK, ZNF225, FER1L5, LMBR1L, TNRC6C, PDZK1, ZNF713, NIPBL, GTF2H2C, VPS13C, OCIAD1, CFAP126, LOC100379224, RAD1, BCAS3, ATPSCKMT, ZNF224, GOLPH3, MTMR12, RNF111, SCFD2, VPS45, ZNF230, EXOC1,
ADAM10, ICE1, PARP11, ADAM1A, SPAST, CTR9, DHX40, NDUFS6, TMEM267, CDADC1, SLC35A1, ICE2, OTULIN, RHOT1, STK11, DRC1, EBLN3P, SLIT1, CKMT2, FBXO10, DNAAF4-CCPG1, AQP6, C1QTNF3-AMACR, FIP1L1, STAG3,
BEND3P3, MINDY2, TCF12, SDHAP3, STXBP4, ZNF221, RNF38, DROSHA, DHRSX, CCPG1, NLRP9, CPSF4L, AMACR, ADAR, ABCC6, LOC100129550, PSMF1, SLC25A16, SNX27, ZCCHC3, CSNK1G1, PREPL, MTMR14, SDCBP2-AS1, TARS3,
PSMG3-AS1, TRMT10B, INTS3, ZNF385C, APPBP2, BRCA1, RASGRP4, RNF157-AS1, LOC654342, NR1D2, SCIMP, ZNF136, GRIN3B, ZNF235, TMEM67, ATG10, TSC1, ASB8, LMBRD2, ZNF433, SYNRG, ATOSA, ZNF12, SLC4A1AP, CHIC2,
CSNK2A1, FAM174A, STRADB, RC3H1, RBAK, LOC728613, FASTKD3, ZNF45, PEPD, KCNAB1, MED10, PAIP1, GRHPR, CASP2, CLCN5, POLR2M, GARIN1A, POLR2B, DNAL1, BSX, TCAP, TUBA8, TOMM5, RPS27L, MTRR,
CLTA, LOC401320, PRODH, MIR630, MICU1, GGACT, XRN1, CGNL1, ZNF284, ULK4, GRIN2C, SUB1, ZNF226, RNF157, HVCN1, BCLAF3, GUSBP1, FOXN3, KLHL22, ATG4A, DRC3, SLAIN2, SEC22A, LRGUK, SLC3A1,
TBC1D20, NOSIP, CAAP1, CNNM2, ZNF181, ZNF441, LINC02878, NADK2, LOC143188, ZNF280D, LIN52, SLC39A11, SGK2, HMGCS1, YPEL2, YPEL1, HECTD4, KLHL7, ZNF764, PJA2, CBARP, RPL37, PFDN5, TMEM237, ZNF20,
MINAR1, UMAD1, C1QTNF3, FAM149B1, RPL36A-HNRNPH2, RNF185, STAT5B, TMEM229B, ZNF81, ZNF625-ZNF20, ZSWIM5, PRPSAP1, CELF6, DNAH10, LOC100506548, RSL24D1, TARS1, MATR3, PHF20L1, TRIM24, FRYL, KAT2B, LILRB3, DDX19B, BICDL3P,
RFX7, ZNF417, GFM2, CFAP263, NF1, CFDP1, PURB, FAHD2CP, LOC100132356, SNF8, MORN2, ITGA7, KLHL20, PGRMC2, MIR4657, BGLAP, USF1, GBA2, ANKDD1A, ROPN1L, TMEM131, ZNF432, SSBP1, MYLK3, USP20,
LMAN2L, PTEN, SARAF, PLEKHA8, DPY19L1P1, LARP4, MON2, SLC8A2, CEP135, CCT5, CCDC126, KMT2C, KCNIP4, LINC00342, VRK3, ZCCHC7, HGD, C9orf78, MARK4, LOC100506639, ZNF227, CFAP221, KATNIP, LOC728024, MIAT,
KDM7A, POLR1E, ZNF563, OSBPL8, GABARAPL2, ENSA, LOC100506114, TMEM165, ZNF44, COLQ, YAE1, FBXW8, HYCC2, NUDT13, USP3, TAPT1-AS1, NSUN2, VIL1, DPCD, NORAD, HNRNPH2, MIR632, FBXO36, ZNF233, CHTOP,
USP42, DHX57, LIPT1, LOC100508329, FP6628, ZNF763, STEEP1, DUSP18, TSPOAP1-AS1, CDKL3, BTRC, DCUN1D4, MIR3198-2, COLEC11, ZNF527, LOC100506551, APOL4, RBM20, RICTOR, SPDYA, POLR3GL, CBX6, APC2, PGPEP1, KDM8,
ABHD4, TM9SF3, DNAJC13, CSTPP1, LOC100294033, ANXA2R, TTLL9, USP3-AS1, MT-TR, HAPSTR1, PRMT9, SMARCE1, CIMIP2B, ZNF222, TMEM106B, GPAT2, ZIC2, ZNF525, RAB24, GLCCI1, FAAHP1, PPIL3, CHMP4A, LOC100506538, GPR179,
SRP72, PRSS54, BRIX1, KNDC1, MRPL36, SUCO, ZNF761, TMED10, PPP1R12B, PLIN4, CD160, ZNF84, KLHL3, CTSK, ARHGAP35, ZNF487, STRADA, HS6ST1, MSMP, ANKRD24, NUDCD3, IL12RB2, SSBP3, VPS16, NFXL1,
SCAF11, ZNF260, POGZ, ZNF765, LINC00641, IFT140, OS9, PEMT, SNRNP35, KIDINS220, NUDT16, CHRD, YTHDF3, CARD6, DAD1, MRPS30, STX18, TFDP2, FLVCR1, PUM2, SLC25A20, CAMK2A, TECTA, LCLAT1, CASC3,
PDE6D, PHF20, ZACN, PIGB, DNAAF4, CCDC62, CPD, CFAP44, CLEC16A, METTL14, TEX9, ZNF148, MED13, LOC100652768, ORMDL3, APPL2, RAMAC, HELZ, KALRN, DAP, ZNF780A, ANKRD42, HOXB9, ZNF844, TMT1B,
PTCH2, HS2ST1, SLC12A5, PI4KB, RAB36, KDM3B, TTC28-AS1, RBAK-RBAKDN, ZSCAN5A, ZNF440, SPARCL1, PLEKHM3, CREB3, VPS72, LOC100506083, SLTM, TBCK, PRX, C5orf34, MYADM, PACRGL, TCTN1, GDF11, ZNF439, R3HDM2,
ARMCX6, BPTF, NKPD1, LRRC37A3, ABCD4, MIR555, ASTE1, CNST, KMT2D, ZNF565, RAPGEF1, FCHO1, IFT43, SESN1, CD79A, APBA1, TIGD7, ADCY10, ANKRD36BP1, LAMTOR2, PGGT1B, TRIM54, CDHR5, ATP5MJ, GRB2,
SHOC2, NRSN2-AS1, USP46-DT, H2AZ2, FAHD2B, RPH3AL, RCN3, PPIA, ATPAF2, EBF4, CCDC162P, WBP1L, AKR1A1, HADHB, PLAC8L1, ISCU, ARL3, TFIP11, SAR1B, SNX4, CEP350, ARHGEF6, CHCHD6, LRRC17, LOC100129534,
POLN, NUBPL, HAUS5, TNFRSF1B, LOC100128130, ERVK3-1, BCO2, VIPAS39, RB1CC1, FABP6, SKOR1, LRPAP1, HINT2, NCOA1, TESK1, SAP30BP, AUTS2, SECISBP2L, MIR4720, UPF3B, FBXW4, TADA2B, GCSHP3, UBE2D2, NDUFB1,
ZNF251, UBXN2B, SMA4, ZNF674, FAM227A, ADORA2A-AS1, PBXIP1, GCOM1, GTF2A2, UBA5, TP53INP1, ZBTB10, ARL13A, NPC1L1, AKAP6, PMS2CL, WDR19, LDHD, SUPT4H1, SNN, OGA, ZNF234, SOCS7, LOC283588, LHPP,
ARMCX3-AS1, TCAF1, CDC50A, RAB4A, SAMD15, FAM171A2, PRCC, WDR59, PPM1B, EEPD1, RAB8B, APC, AKAP17A, CCDC106, MRNIP, LOC90784, SPATS2, DCTN5, BBS4, GNG7, RAB11FIP2, YIPF4, EEA1, NUP210L, SUPT7L,
ZNF836, SPHAR, ZNF548, MYO1H, ZNF383, SENP2, DCTN3, PPM1K, SIPA1L3, SEC16A, LOC100507501, SEL1L, ABHD1, PPAT, PIGS, NSMCE2, ZMAT5, RPL36A, AAMDC, DGCR6, NOX1, VCPIP1, AFMID, SLIRP-OT1, CALML4,
RDH10, SLC39A5, AXIN2, PLIN5, TMEM74B, PDSS2, ZBTB33, PRKAA1, SLC6A16, MANBA, SLC25A42, ANXA6, SAXO6, TTC21A, UNC13B, PTRHD1, NNT-AS1, DRC2, RNF216, RASAL1, GAS5-AS1, RPL32P3, CATSPERG, UBFD1, TRMT44,
LOC153684, USP47, LRRC37B, TRIM22, EDF1, ZNF30, COIL, C2orf72, HSD17B14, WAS, ZNF442, AMDHD1, RPL38, RPL22, JMY, DNMT3A, ZNF223, PSMC1, DDX42, PAQR3, COMMD8, TMED10P1, EFCAB7, ZNF324B, AASDH,
DMXL1, PRKAB1, RCAN1, CACNA1I, VAC14, ARSG, NFKBIB, DYNC2I1, DYNC2LI1, ARL6IP4, E2F6, ALDH1B1, PRO0611, ARHGAP17, DPY30, DNAJC27-AS1, UTP14C, ZNF566, H19, GOSR1, MTHFR, KIAA0232, SCYL2, PTPN7, CBY1,
C10orf88, BLOC1S1, SSR2, CDRT4, LSM5, MEGF9, ACAP2, TERF2IP, SEC24A, EXOC7, GCA, MN1, SERPINE3, ZNF37BP, SEPTIN7P2, QPRT, LOC389831, RSPRY1, ZNF416, MERTK, ZNF10, STOM, SLC30A5, ZNF140, GNMT,
ZNF197, CRACD, ZNF839, TRAFD1, ZSCAN5B, EFCAB13, MIR3917, CIMIP7, MPC2, RARB, ARMCX3, USP46, GOLGA2P7, RABGAP1L, BLOC1S1-RDH5, GATC, RSAD1, CHD6, LDLRAD4, TNFRSF13C, EXOC3, BBS12, ZBED1, TOX4, GLT8D1,
MDM2, RESF1, SETX, RPS6KC1, SUMO1P3, FLACC1, AVL9, ZNF652, CDK13, DYRK1B, ECT2L, EXOSC3, KDM7A-DT, TRIP4, GK, CCDC40, BBS1, SC5D, ARL15, ASH1L, TAX1BP1, CBX5, ZNF266, ACADS, TRMT61B,
EFNA2, VLDLR, ZNF821, CASP10, COPA, SLC35F5, SFT2D2, CRAMP1, DIABLO, TRIAP1, RPS17, CARD8, COX6A1, UBE2J1, UBAP2L, TMCO1, ZNF155, ADCY5, PCCA, NOA1, MDS2, FBXL20, EIF2S3, FEZ1, ZMAT3,
GPAM, ADORA2A, DENND2D, FRMD4A, RALA, KIAA1143, ZNG1E, SDHC, CIPC, UNK, CWC25, CTDSP2, ZNF776, ZNF573, CCDC125, ZNF771, LARGE1, TSLIG3A, MT-TH, SMG1P7, PSMD4, TRIO, CREB3L2, TAMALIN, IFT20,
GRIN1, REST, SMIM5, C3orf62, NDUFB3, AAGAB, OXTR, FLJ45513, CERS4, RPS6KB1, MMUT, PIPOX
